# regulation of atrial cardiac muscle cell membrane depolarization

Organism: Danio rerio
Source: ZFIN single-gene phenotypes, by affected structure or process
Aspect: biological process

Any process that modulates the establishment or extent of a membrane potential in the depolarizing direction away from the resting potential in an atrial cardiomyocyte.

Genes whose perturbation gives this phenotype (1):
- pitx2 (paired-like homeodomain 2): (increased duration) pitx2<ups6/ups6> ZDB-PUB-191111-6; (increased duration) pitx2<ups6/+> ZDB-PUB-191111-6

Identifier: GO:0060371
Synonyms: regulation of atrial cardiac muscle cell depolarization; regulation of atrial cardiomyocyte membrane depolarization
Parent terms: is a regulation of membrane depolarization
